# ZNF286A (zinc finger protein 286A)

Organism: Homo sapiens
Source: ChEA3 tissue library, lymphatic
Content: genes co-expressed with the factor in samples of this tissue

Co-expressed genes (300):
ZNF124, INTS2, DNAJC13, USP32, KLHL11, GSTCD, DSTYK, ZBTB39, TMEM184C, AEBP2, BTBD7, ZNF197, MPP4, ZNF625, UFL1, ZNF518B, ARFGEF1, ZNF254, ACVR2B, ATP7A, POFUT4, PTPRK, ZMYM1, MTNAP1, ZNF699,
DNM1P47, VIRMA, LIG4, RPS7P11, ZNF627, PANK3, PLPP2, WDR7, PIK3R4, NBAS, UBXN7, MYCBPAP, ZNF680, PPP1R14D, UGGT1, FBXW11, GPATCH2L, CFAP157, AFG2A, CTAGE15, CILK1, ERCC6L2, NXPE3, RNF169, ZNF260,
CPSF2, ALG9, MGA, SNX13, SPECC1L-ADORA2A, NARS2, NOL9, ZBTB41, CCDC27, LMBRD2, PGGT1B, GAPVD1, PAFAH1B1, RAB3D, ARPP19, CTDSPL2, ACTR8, ZNF624, RP11-463D19.2, NSD1, OPA1, KDM5A, SACS, STAM2, TLK2,
ZNF106, CACUL1, VPS4B, SPAG1, LIN7C, CFAP92, CIPC, FNIP1, GSK3B, FRYL, H2BC8, KIDINS220, RMND5A, ZBTB34, H2AC7, RP11-47G11.2, SNIP1, CTD-2554C21.1, CAPN7, PRMT3, FBXO45, BLTP2, PTCHD4, SPAST, PIK3CA,
GUSBP9, ZNF813, POT1, ZNF689, BEND3, HBP1, SBNO1, PALB2, AVL9, PWWP2A, POGK, LRRN1, YY1, SNTB2, BBS10, RP2, ZDHHC20, SLC35F5, BIRC6, TOGARAM1, ZNF644, KIF3A, STYX, TOP2B, CEP295,
MYO9A, SCRN3, ZNF148, CEP97, NEK4, CARD14, ARSB, ZMYM4, PUS7L, LRRC58, AGPAT5, TAS2R64P, AREL1, DNAJB14, RANBP6, SLC36A1, DNAL1, ZNF564, PDS5A, REST, STRN, PDSS1, CTD-2583A14.10, ATP11C, AP3B2,
DGKE, INKA2, H2AC15, INIP, CHD8, VPS8, GCNT1, SERF1A, PPP4R2, TRIP11, HDAC4, RSF1, FBXL4, EFL1, H4C16, SMU1, GXYLT1, DCTN5, SERAC1, TMEM64, DGCR8, DENND11, ZBTB6, KIAA1958, GPR157,
TCP11L2, ICE1, SRGAP2C, KATNAL1, ZNF28, PRSS27, MYO5A, PDCL, H2BC5, ZSCAN22, ERBIN, GTF3C4, DORIP1, SOCS7, ZNF41, ZNF610, ZSCAN12, EIF4B, ZNF229, TAF12, LPGAT1, MFAP3, TMED7-TICAM2, AGBL5, ZNF611,
RP11-177C12.1, ATRN, GRAMD4P3, KRAS, RTL10, KNOP1, H4C2, H4C5, WAPL, RB1CC1, KIF16B, ZNF322, RPL23AP82, ARID2, SEC22C, KPNA6, H3C12, HMGN2P46, ZNF717, TMOD3, NRIP1, USP25, POLK, RP11-124L9.6, ZNF805,
CLOCK, ZNF730, SNRNP48, ARHGAP42, RAD54L2, HECTD1, CTAGE8, INSYN2A, H2AC12, XXYLT1, NIF3L1, DNAJC5, GMEB1, POU2F1, IDE, RPL23AP7, RP1-34B20.21, IL6R, AL023806.1, SOS2, DNAJC14, RP3-449O17.1, SKINT1L, AQR, H2BC26,
DHX29, ZBTB1, PLEKHA8, CEP170, MTR, XPO4, IGF1R, LCN15, TTC21B, DLG1, ABC13-47656900H15.1, ZNF407, MAP2K6, NOA1, ZNF788P, POLR2B, LMTK2, NDUFS1, KRABD2, LEO1, LCORL, ZNF551, ARL5C, RBM12, RANBP2,
HEATR5A, LIN54, SLC30A7, H3C11, REPS2, LRP6, MORC3, TBL1X, CSNK1G3, ANKRD17, ZNF772, SETP5, TULP4, TRMT10A, XRN2, KLHL5, PLAG1, SCYL2, ARB2A, EIF4G2, ZNF133, UBXN2A, WRN, SMARCA5, RP11-453N18.1
